# GANAXOLONE

Organism: Homo sapiens
Source: Harmonizome dataset DGIdb Drug Targets 2026
Set type: drug
Association: protein-drug associations by data aggregation and curation
Measurement: association by data aggregation

Genes (18):
- CDKL5 (cyclin dependent kinase like 5)
- GABRD (gamma-aminobutyric acid type A receptor subunit delta)
- GABRA1 (gamma-aminobutyric acid type A receptor subunit alpha1)
- GABRG3 (gamma-aminobutyric acid type A receptor subunit gamma3)
- GABRA4 (gamma-aminobutyric acid type A receptor subunit alpha4)
- GABRA6 (gamma-aminobutyric acid type A receptor subunit alpha6)
- GABRA3 (gamma-aminobutyric acid type A receptor subunit alpha3)
- GABRA2 (gamma-aminobutyric acid type A receptor subunit alpha2)
- GABRA5 (gamma-aminobutyric acid type A receptor subunit alpha5)
- GABRQ (gamma-aminobutyric acid type A receptor subunit theta)
- GABRG1 (gamma-aminobutyric acid type A receptor subunit gamma1)
- GABRE (gamma-aminobutyric acid type A receptor subunit epsilon)
- GABRB3 (gamma-aminobutyric acid type A receptor subunit beta3)
- GABRB1 (gamma-aminobutyric acid type A receptor subunit beta1)
- GABRG2 (gamma-aminobutyric acid type A receptor subunit gamma2)
- GABRP (gamma-aminobutyric acid type A receptor subunit pi)
- GABRB2 (gamma-aminobutyric acid type A receptor subunit beta2)
- EHMT2 (euchromatic histone lysine methyltransferase 2)

Link: https://dgidb.org/results?searchType=drug&searchTerms=GANAXOLONE
